chromatin DNA binding
Caenorhabditis elegans, Gene Ontology annotations

Binding to DNA that is assembled into chromatin.

Identifier: GO:0031490
Parent terms: is a DNA binding; is a chromatin binding
Child terms with annotated genes: nucleosomal DNA binding (7)
Aspect: molecular function
Evidence codes: IBA biological aspect of ancestor; IDA direct assay; IPI physical interaction

Genes annotated directly (2):
- lem-2 (LEM protein 2): enables, IDA PMID:20381898; IBA
- sca-1 (Calcium-transporting ATPase): enables, IPI with daf-16 PMID:16380712

Genes annotated directly: enables, IBA (12):
rbm-39 jmjd-3.2 utx-1 jmjd-3.1 pwp-1 let-765 C18B2.4 pole-3 jmjd-3.3 cbp-1 wbp-2 Y32H12A.8

Further genes annotated to more specific terms (7):
hil-1, hil-2, hil-3, hil-4, hil-5, hil-6, his-24
